Gene set: amp metabolic process
Species: Homo sapiens
Database: Harmonizome dataset GO Biological Process Annotations 2015
Description: The chemical reactions and pathways involving AMP, adenosine monophosphate. (Gene Ontology, GO_0046033)
Link: http://amigo.geneontology.org/amigo/term/GO:0046033
Set type: biological process

Genes (12):
AK9, APRT, AK1, ADSL, ADSS1, AK3, ADSS2, ADK, AMPD3, NT5E, PRPS2, AK2
